Compound: Des-AA1,2,4,5,13-[D-Trp8]-SRIF
Species: Homo sapiens
Database: Probes & Drugs

Targets (5):
- SSTR1 (somatostatin receptor 1): biochemical pActivity 6.71
- SSTR5 (somatostatin receptor 5): biochemical pActivity 7.37
- SSTR4 (somatostatin receptor 4): biochemical pActivity 9.0
- SSTR2 (somatostatin receptor 2): biochemical pActivity 8.72
- SSTR3 (somatostatin receptor 3): biochemical pActivity 7.28
